Set: cell morphogenesis involved in neuron differentiation (GO:0048667)
Species: Danio rerio
Database: FishEnrichr library GO Biological Process 2018
Set type: genes annotated to a Gene Ontology biological process

Genes (51):
ift122, lama1, btbd3a, ppp1r12a, col6a4a, alcama, rab3aa, zfyve26, zdhhc17, cdk5, exosc8, optn, pitpnaa, rbm7, map1sa, si:dkey-242e21, aldoaa, map6b, si:dkey-16p21, dagla, brsk2b, kif22, gba2, prdm14, prmt8b,
zfyve27, ift56, btbd3b, slitrk4, smn1, washc5, rb1, brsk2a, agrn, slitrk2, spast, si:ch211-159i8, sqstm1, shtn1, slitrk5b, rtn4a, map1sb, slitrk1, ctnna2, map6a, als2a, rgs4, appb, plppr4a, LOC101882841,
srrm4
